# SIHN005A

Organism: Homo sapiens
Source: Enrichr library Tissue Protein Expression from ProteomicsDB
Set type: proteins with high abundance in a cell line or tissue by mass spectrometry
Resource: https://www.proteomicsdb.org/

Genes (301):
PVRIG, PIGW, CYFIP2, SOST, LIPT1, DCSTAMP, BAG3, FAAH, SIAH2, CCDC122, POLH, RBM14, LACTBL1, SLC35B1, GALK1, ZNF879, NR1I3, OR10G2, CLEC10A, EPG5, OAS2, USP44, RFC3, ITPR3, REPS1,
ABHD1, SLC30A5, SIX1, FAM216A, MTPAP, PSMA8, HDAC6, KLF7, DLX1, TSPAN5, RIMBP2, ORC3, CHRNB1, MAGED2, STK16, SPATA21, MED24, MFNG, FAR1, NEUROG2, COX15, PITX1, ZNF154, SLC61A1, ZEB1,
SLC37A1, IL17A, NCAPG2, TMEM87B, NKX2-3, SS18L2, PIGH, DYNLT4, RIMS3, KDM4D, CHRNB4, SACS, ITGB4, CTPS2, OCSTAMP, CCDC154, GAMT, ZNF69, ZBTB41, DORIP1, ZNF425, ZNF577, RRM2, TBC1D8, PGLYRP4,
TTC27, KCTD19, NPRL2, TAOK2, RPL31, ADCK5, IL5, SAMD15, PGBD4, SGPL1, CLDN12, PGAP2, SNAPC2, ENDOD1, TAAR9, OSBPL9, DNAJB3P, NBEAL1, CCNQ, CDK3, DHRS7C, SLC66A3, ELOVL6, VGLL3, EVI2A,
CIB2, OR6T1, PTCHD1, RASD2, HOXB7, RAB17, DMRTA1, TROAP, CA7, FAM107A, NFE2, EIF2AK1, B4GALT2, SLC35D2, P2RY4, NBEAL2, HOXC5, E2F5, CBLIF, ZDHHC16, ZSWIM7, RXRG, HCN2, LINC01546, SERPINA12,
ZNF585A, KCMF1, ANXA2R, NELL1, HSF2, ZNF100, FAM8A1, SMG1, DHRS2, EPB41L5, TMEM154, MAP7, SPG7, SSX1, CENPW, PDCL2, CLTCL1, IL33R, PNPLA5, KRT79, PGAP1, SIX2, IL20RA, SPIRE2, IRS1,
GPR52, SQSTM1, BICRA, MYBBP1A, TEX47, SLC66A1LP, EME2, MAP3K11, OR2Z1, NPBWR2, CEP164, ZNF469, TM9SF1, AGPAT5, PGAM5, TP53I11, SRD5A3, ZNF736, CPT1A, SACK1D, OR8J3, EPHB3, TM7SF2, ZPLD1, KLHL32,
VMP1, UBOX5, SYT16, OR52Z1, AP1M2, INSC, MYO5B, PPP6R2, TESK1, ACTL6B, SLC35D3, INSM1, KPNA5, NOC2L, URB1, RAX, NAA60, TWIST1, LINC00208, FRY, ZNF552, KRTAP6-1, RTTN, MMD2, RFPL1,
DCAF7, NAT9, TMEM64, SLC14A2, TBC1D5, RPL8, RPL14, PCDHGA7, RPL4, CAMK2B, XPO4, NUP210, HEATR6, KCNG1, BCORP1, MAGEA9, PRKD2, HMGCR, HS3ST6, KAZN, LINC01545, SLC5A6, SPINT2, KCNA1, KCNJ12,
DGKD, TMPRSS9, YIPF3, PITX3, DYNLT2B, NQO1, ZNF818P, ZNF134, POLR2M, SRP68, SLC1A2, KCNF1, RBFOX1, VAV2, KDELR3, FAM182A, CABLES1, GATA1, EMCN, HOXC12, NHLRC1, AFF4, ZNF17, MYO5C, DAOA,
RTP3, MAP4K3, FANCA, BEX4, HSDL1, HSPB9, ZNF146, CYP4Z2P, TUBA4B, LSS, C16orf95, SPPL3, NSUN5P2, INVS, ATP5MC1, ALG12, PDPK1, CEBPG, DNPEP, SHROOM3, SDK2, DNAH8, ZNF30, CCDC26, NLGN2,
PKD1L3, KLHL6, TLCD1, SLC35A1, HOXC13, HIF1A, IFNAR2, UCP3, LCE3D, ATG9A, PTTG3P, OLIG1, ZNF426, CCNT1, COMMD2, LINC02875, LPCAT1, NEFM, PHKG2, ZNF543, IL15, ZNF805, KRT84, TEC, SEC16A,
MBOAT1
